Organism: Homo sapiens
Source: Human Phenotype Ontology gene annotations

Genes with this phenotype in their diseases (1):
- TP63 (tumor protein p63): ankyloblepharon-ectodermal defects-cleft lip/palate syndrome (OMIM:106260)

Phenotype: Vaginal dryness
Persistent vaginal dryness.
Identifier: HP:0031088
Parent terms: is a Abnormal vagina morphology
